GO term: salivary gland development
Species: Gallus gallus
Database: Gene Ontology annotations
Description: The process whose specific outcome is the progression of the salivary gland over time, from its formation to the mature structure. Salivary glands include any of the saliva-secreting exocrine glands of the oral cavity.
Identifier: GO:0007431
Parent terms: is a gland development; part of exocrine system development
Child terms with annotated genes: salivary gland morphogenesis (3)
Aspect: biological process
Evidence codes: IEA electronic annotation

Genes annotated directly (1):
- FGF10 (fibroblast growth factor 10): involved in, IEA

Further genes annotated to more specific terms (3):
NOTCH2, TGFB3, TGFB2
